LSG1 (Saccharomyces cerevisiae): relations recorded in curated interaction databases

LSG1 interacts with ABP1 (IntAct) [PMID 14737190]; CCT5 (IntAct) [PMID 19536198]; CDC123 (IntAct) [PMID 16429126]; CDC25 (IntAct) [PMID 19841731]; FAS1 (IntAct) [PMID 16429126]; HAS1 (IntAct/BioGRID) [PMID 16429126, 16554755]; MDN1 (IntAct) [PMID 16429126]; MRT4 (IntAct/BioGRID) [PMID 16429126, 19797078, 27775710]; NIP7 (IntAct) [PMID 16429126]; NMD3 (IntAct/BioGRID) [PMID 11805826, 12374754, 12773575, 16429126, 18559667, 19737519 and 9 more]; NOC4 (BioGRID) [PMID 29361028]; NOP2 (IntAct) [PMID 16429126]; NSA2 (IntAct/BioGRID) [PMID 16429126, 23212245]; PIM1 (IntAct) [PMID 16429126]; PWP1 (BioGRID) [PMID 24636992]; RPF1 (IntAct) [PMID 16429126]; RPF2 (IntAct) [PMID 16429126]; RPL10 (IntAct/BioGRID) [PMID 12374754, 16429126, 17761675, 28179369]; RPL13A (IntAct) [PMID 16429126]; RPL18A (IntAct) [PMID 16429126]; RPL23A (IntAct) [PMID 16429126]; RPL27A (IntAct/BioGRID) [PMID 12374754, 16429126]; RPL28 (IntAct) [PMID 16429126]; RPL3 (IntAct/BioGRID) [PMID 12374754, 16429126, 18559667, 22956913, 22995916, 23045392 and 3 more]; RPL30 (IntAct) [PMID 16429126].
LSG1 interacts with RPL32 (BioGRID) [PMID 12374754]; RPL35A (IntAct/BioGRID) [PMID 16429126, 19737519, 22956913, 23907389]; RPL36A (IntAct/BioGRID) [PMID 16429126]; RPL38 (IntAct/BioGRID) [PMID 12374754, 16429126]; RPL5 (IntAct/BioGRID) [PMID 12374754, 16429126, 19789271, 19797079, 23142978]; RPL7A (IntAct) [PMID 16429126]; RPS2 (BioGRID) [PMID 12374754]; RPS3 (BioGRID) [PMID 12374754]; RRP1 (IntAct) [PMID 16429126]; RRP12 (IntAct) [PMID 16429126]; RRS1 (IntAct/BioGRID) [PMID 16554755]; SEN1 (IntAct) [PMID 18342605]; SSA1 (IntAct) [PMID 19536198]; TOM1 (BioGRID) [PMID 27552055]; UTP20 (IntAct) [PMID 16429126].